# L-arabinose catabolic process

Organism: Aspergillus nidulans FGSC A4
Source: Gene Ontology annotations
Aspect: biological process
Evidence codes: IEA electronic annotation

The chemical reactions and pathways resulting in the breakdown of L-arabinose, the L-enantiomer of arabino-pentose.

Genes annotated directly: involved in, IEA (5):
ANIA_08109, ANIA_02666, ANIA_04336, xdhA, ANIA_08552

Identifier: GO:0019572
Synonyms: L-arabinose breakdown; L-arabinose catabolism; L-arabinose degradation
Parent terms: is a arabinose catabolic process; is a L-arabinose metabolic process
